# Human Inh L5-6 VIP COL4A3

Organism: Homo sapiens
Source: Enrichr library Allen Brain Atlas 10x scRNA 2021
Set type: marker genes of a cell type
Resource: https://portal.brain-map.org/

Up-regulated or higher (115):
- ABI3BP (ABI family member 3 binding protein)
- ALDOC (aldolase, fructose-bisphosphate C)
- AMPD2 (adenosine monophosphate deaminase 2)
- ARHGDIG (Rho GDP dissociation inhibitor gamma)
- BAIAP2L1 (BAR/IMD domain containing adaptor protein 2 like 1)
- BRI3 (brain protein I3)
- BTBD3 (BTB domain containing 3)
- C3orf70 (chromosome 3 open reading frame 70)
- CCNG2 (cyclin G2)
- CHST15 (carbohydrate sulfotransferase 15)
- CPLX2 (complexin 2)
- CUTA (cutA divalent cation tolerance homolog)
- CYTH1 (cytohesin 1)
- DHPS (deoxyhypusine synthase)
- DHX40 (DEAH-box helicase 40)
- DHX9 (DExH-box helicase 9)
- EEF2 (eukaryotic translation elongation factor 2)
- ELFN2 (extracellular leucine rich repeat and fibronectin type III domain containing 2)
- EPHB1 (EPH receptor B1)
- EVA1C (eva-1 homolog C)
- FABP5 (fatty acid binding protein 5)
- FKBP4 (FKBP prolyl isomerase 4)
- GRK2 (G protein-coupled receptor kinase 2)
- H2AZ2 (H2A.Z variant histone 2)
- HDHD3 (haloacid dehalogenase like hydrolase domain containing 3)
- HNRNPK (heterogeneous nuclear ribonucleoprotein K)
- HSPA5 (heat shock protein family A (Hsp70) member 5)
- HTATSF1 (HIV-1 Tat specific factor 1)
- HTRA1 (HtrA serine peptidase 1)
- IGF2BP3 (insulin like growth factor 2 mRNA binding protein 3)
- IGLON5 (IgLON family member 5)
- IRS1 (insulin receptor substrate 1)
- JADE1 (jade family PHD finger 1)
- JHY (junctional cadherin complex regulator)
- KCTD12 (potassium channel tetramerization domain containing 12)
- KIF5B (kinesin family member 5B)
- LOC100129620
- LOC101928283 (uncharacterized LOC101928283)
- LOC105371352
- LOC105377043 (uncharacterized LOC105377043)
- LOC105379067
- LRP1 (LDL receptor related protein 1)
- LSM6 (LSM6 homolog, U6 small nuclear RNA and mRNA degradation associated)
- MAP1A (microtubule associated protein 1A)
- MAPK8IP1 (mitogen-activated protein kinase 8 interacting protein 1)
- MSRB2 (methionine sulfoxide reductase B2)
- N4BP2 (NEDD4 binding protein 2)
- NAA38 (N-alpha-acetyltransferase 38, NatC auxiliary subunit)
- NAP1L3 (nucleosome assembly protein 1 like 3)
- NDUFB7 (NADH:ubiquinone oxidoreductase subunit B7)
- NR2F1 (nuclear receptor subfamily 2 group F member 1)
- NSG1 (neuronal vesicle trafficking associated 1)
- NT5C (5', 3'-nucleotidase, cytosolic)
- OS9 (OS9 endoplasmic reticulum lectin)
- PARP1 (poly(ADP-ribose) polymerase 1)
- PDIA2 (protein disulfide isomerase family A member 2)
- PNPLA6 (patatin like domain 6, lysophospholipase)
- PODXL2 (podocalyxin like 2)
- POLB (DNA polymerase beta)
- POMGNT2 (protein O-linked mannose N-acetylglucosaminyltransferase 2 (beta 1,4-))
- POT1-AS1 (POT1 antisense RNA 1)
- PPP2R1A (protein phosphatase 2 scaffold subunit Aalpha)
- PRRC2A (proline rich coiled-coil 2A)
- PTPRN (protein tyrosine phosphatase receptor type N)
- PURA (purine rich element binding protein A)
- RAB37 (RAB37, member RAS oncogene family)
- RAB8B (RAB8B, member RAS oncogene family)
- RALBP1 (ralA binding protein 1)
- RBM4B (RNA binding motif protein 4B)
- RDX (radixin)
- RFC3 (replication factor C subunit 3)
- RNF41 (ring finger protein 41)
- RNF6 (ring finger protein 6)
- RPL10 (ribosomal protein L10)
- RPL13 (ribosomal protein L13)
- RPL18 (ribosomal protein L18)
- RPL21P28 (ribosomal protein L21 pseudogene 28)
- RPL3 (ribosomal protein L3)
- RPL30 (ribosomal protein L30)
- RPL32 (ribosomal protein L32)
- RPL6 (ribosomal protein L6)
- RPLP1 (ribosomal protein lateral stalk subunit P1)
- RPS13 (ribosomal protein S13)
- RPS23 (ribosomal protein S23)
- RPS5 (ribosomal protein S5)
- RPS7 (ribosomal protein S7)
- RXRA (retinoid X receptor alpha)
- SBDS (SBDS ribosome maturation factor)
- SDF4 (stromal cell derived factor 4)
- SEC22C (SEC22 homolog C, vesicle trafficking protein)
- SEZ6L2 (seizure related 6 homolog like 2)
- SHROOM2 (shroom family member 2)
- SKA2 (spindle and kinetochore associated complex subunit 2)
- SLC1A6 (solute carrier family 1 member 6)
- SLC39A6 (solute carrier family 39 member 6)
- SLITRK3 (SLIT and NTRK like family member 3)
- SMIM12 (small integral membrane protein 12)
- SNHG29 (small nucleolar RNA host gene 29)
- SNRK (SNF related kinase)
- SVEP1 (sushi, von Willebrand factor type A, EGF and pentraxin domain containing 1)
- TERF2IP (TERF2 interacting protein)
- THRA (thyroid hormone receptor alpha)
- TMEM130 (transmembrane protein 130)
- TSPYL2 (TSPY like 2)
- TSTD3P (thiosulfate sulfurtransferase like domain containing 3, pseudogene)
- UBC (ubiquitin C)
- UBE2N (ubiquitin conjugating enzyme E2 N)
- USP11 (ubiquitin specific peptidase 11)
- YARS2 (tyrosyl-tRNA synthetase 2)
- YJEFN3 (YjeF N-terminal domain containing 3)
- ZBTB18 (zinc finger and BTB domain containing 18)
- ZNF362 (zinc finger protein 362)
- ZNF521 (zinc finger protein 521)
- ZNF540 (zinc finger protein 540)
- ZNF618 (zinc finger protein 618)

Down-regulated or lower (20):
RAPGEF5, ARID5B, AMPH, LOC440040, PLCL2, CACNG3, ELAVL2, PKNOX2, GRIA3, RGS4, BCL11A, MPPED1, ZSWIM6, TMEFF2, DPP6, ADGRL2, STXBP5-AS1, OSBPL10, AMMECR1, SCD5
